Organism: Caenorhabditis elegans
Source: WormEnrichr library GO Biological Process GeneRIF
Set type: genes linked to the term through PubMed papers that mention both

Genes (60):
- pgl-1 (Guanyl-specific ribonuclease pgl-1)
- bub-3 (Mitotic checkpoint protein bub-3)
- lem-3 (Ankyrin repeat and LEM domain-containing protein 1 homolog)
- hsp-16.2 (Heat shock protein hsp-16.2;SHSP domain-containing protein)
- par-3 (PDZ domain-containing protein;Partitioning defective protein 3)
- zyx-1 (Zyxin)
- sir-2.4 (NAD-dependent protein deacetylase sir-2.4)
- clk-1 (NADPH-dependent 3-demethoxyubiquinone 3-hydroxylase, mitochondrial)
- sys-1 (Beta-catenin homolog sys-1)
- egl-4 (cGMP-dependent protein kinase;cGMP-dependent protein kinase egl-4)
- myrf-1 (Myelin regulatory factor homolog 1, N-terminal)
- snpc-4 (snRNA-activating protein complex subunit 4 homolog)
- lin-18 (Inactive tyrosine-protein kinase RYK)
- pmk-1 (Mitogen-activated protein kinase pmk-1)
- figl-1 (AAA domain-containing protein;Fidgetin-like protein 1;Spastin/Vps4 C-terminal domain-containing protein)
- knl-1 (Outer kinetochore KNL1 complex subunit knl-1)
- unc-84 (Nuclear migration and anchoring protein unc-84)
- mdf-1 (uncharacterized protein)
- pop-1 (Protein pop-1)
- pch-2 (Putative pachytene checkpoint protein 2)
- air-2 (Aurora/IPL1-related protein kinase 2)
- par-6 (Partitioning defective protein 6)
- syp-2 (Biogenesis of lysosome-related organelles complex 1 subunit 1)
- hcp-3 (Histone H3-like centromeric protein hcp-3)
- sydn-1 (Synaptic defective enhancer 1)
- unc-6 (Netrin unc-6)
- pry-1 (Axin-like protein pry-1)
- trx-1 (Thioredoxin-1)
- syp-1 (uncharacterized protein)
- trx-3 (protein-disulfide reductase)
- bub-1 (Mitotic checkpoint serine/threonine-protein kinase bub-1)
- dapk-1 (Death-associated protein kinase dapk-1;non-specific serine/threonine protein kinase)
- pot-1 (Protection of telomeres homolog 1)
- syp-3 (Synaptonemal complex protein 3)
- cki-1 (Cyclin-dependent kinase inhibitor 1)
- him-5 (High Incidence of Males (increased X chromosome loss))
- ifet-1 (Translational repressor ifet-1)
- lin-53 (putative histone-binding protein lin-53)
- plk-1 (Serine/threonine-protein kinase plk-1)
- syp-4 (Synaptonemal complex protein 4)
- atfs-1 (Stress activated transcription factor atfs-1)
- ham-1 (Stork-head box protein ham-1)
- fbf-2 (Fem-3 mRNA-binding factor 2)
- myrf-2 (Myelin regulatory factor homolog 2, N-terminal)
- ocr-2 (Ion transport domain-containing protein)
- ooc-5 (Torsin-like protein)
- daf-16 (Forkhead box protein O)
- dpy-30 (Dosage compensation protein dpy-30)
- npp-5 (Nuclear pore complex protein 5)
- yap-1 (Yes-associated protein homolog 1)
- apr-1 (Adenomatous polyposis coli protein;Adenomatous polyposis coli protein-related protein 1)
- knl-2 (Kinetochore null protein 2)
- enu-3.1 (ENhancer of Uncoordination)
- efl-1 (E2F/DP family winged-helix DNA-binding domain-containing protein)
- hlh-30 (Helix-loop-helix protein 30)
- pinn-1 (Peptidyl-prolyl cis-trans isomerase)
- wrm-1 (Armadillo repeat-containing protein wrm-1)
- lmn-1 (Lamin-1)
- zfp-1 (Zinc finger protein zfp-1)
- sun-1 (Sun domain-containing protein 1)

Gene set: nucleus localization (GO:0051647)
